Organism: Mus musculus
Source: Gene Ontology annotations
Aspect: molecular function
Evidence codes: IBA biological aspect of ancestor; IDA direct assay; IEA electronic annotation; IMP mutant phenotype; ISO sequence orthology; ISS sequence or structural similarity

Genes annotated directly (5):
- Slc16a1 (solute carrier family 16 (monocarboxylic acid transporters), member 1): enables, IMP (occurs in white adipocyte) PMID:29026134; IMP (part of pyruvate catabolic process; occurs in plasma membrane) PMID:29026134
- Slc16a3 (solute carrier family 16 (monocarboxylic acid transporters), member 3): enables, IMP (part of pyruvate catabolic process; occurs in plasma membrane) PMID:31837519
- Slc16a7 (solute carrier family 16 (monocarboxylic acid transporters), member 7): enables, ISS; IBA; IEA; ISO
- Slc5a12 (solute carrier family 5 (sodium/glucose cotransporter), member 12): enables, IDA PMID:16104846; IBA
- Slc5a8 (solute carrier family 5 (iodide transporter), member 8): enables, IDA PMID:15322102

GO term: lactate transmembrane transporter activity
Enables the transfer of lactate from one side of a membrane to the other. Lactate is 2-hydroxypropanoate, CH3-CHOH-COOH; L(+)-lactate is formed by anaerobic glycolysis in animal tissues, and DL-lactate is found in sour milk, molasses and certain fruit juices.
Identifier: GO:0015129
Parent terms: is a monocarboxylic acid transmembrane transporter activity
Child terms with annotated genes: lactate:proton symporter activity (2)
